Gene list: vacuolar part
Species: Homo sapiens
Database: Harmonizome dataset GO Cellular Component Annotations 2015
Description: Any constituent part of a vacuole, a closed structure, found only in eukaryotic cells, that is completely surrounded by unit membrane and contains liquid material. (Gene Ontology, GO_0044437)
Link: http://amigo.geneontology.org/amigo/term/GO:0044437
Set type: cellular component

Genes (358):
PIP4P2, TMEM138, HLA-DMB, ATG9A, TM6SF1, TLR9, TMEM74, CUBN, SDC4, SPPL2A, GNAI1, TCIRG1, FLOT1, RMC1, PDGFRB, MARCHF2, TMEM165, CTSA, UBA1, TECPR1, GNB1, SLC36A4, PCYOX1L, CLN5, SPNS1,
PLEKHF1, CYLC1, MYO6, PLBD2, SLC49A4, CTSD, VPS16, ATP6V1E1, SPPL2B, GNB4, SLC11A2, GALNS, RRAGA, VASN, RAB9A, COL6A1, MARCHF1, STARD3, IDUA, ATP11C, VAC14, HLA-DRB1, TMEM192, DEFA3, ACP2,
VPS11, LAPTM5, SPNS3, HLA-DQA2, GDAP2, PSEN2, VAMP8, ARRB1, LNPEP, ATP6V0D2, MEAK7, VAMP7, AP3M1, ATP6V1C1, GABARAPL1, VTI1B, SMPD1, ARSA, SLC15A4, OSBPL1A, PLA2G4F, CTSV, LAMTOR1, AP1M1, STX7,
CD68, ARL8B, TXNDC5, MARCHF9, IFI30, SLC3A1, ATG16L2, NCAN, CLCN5, VAMP1, CSPG5, DCN, RNASET2, STX8, ACP3, STK11IP, HSPG2, OCA2, AP1M2, AP1G1, LAMTOR2, GBA1, VPS18, ATP6V1G3, SLC35F6,
TM9SF1, SDC1, RAB2A, CSPG4, MAP1LC3B2, HLA-DOA, SLC38A9, GPC4, GM2A, AP5S1, ATP6V1D, TPP1, DAPK2, SGSH, CD74, PGAP6, UBA52, RPN2, ATP6V0A4, GNAI3, MYL11, RNF152, VPS33A, VPS4B, DAB2,
OGN, CP, CLEC16A, GABARAP, TLR8, ENTPD4, TLR3, ANPEP, ATG16L1, GPLD1, PI4K2A, OSTM1, ATP6V1H, AP5M1, AP5B1, DRAM1, RRAGD, MIOS, HLA-DRB4, NPC1, SLC36A1, ABCA5, GPC2, VMP1, TLR7,
MFSD12, TMBIM1, BLOC1S1, ANXA2, BGN, SLC2A8, CD1E, HLA-DRB5, IFITM3, TMEM59, SIDT2, AP2M1, ATP11A, RAB7A, SPHK2, SLC26A11, ABCC10, DEPDC5, ATP6V1B2, P2RX4, HEXB, SLC30A2, ENPP1, RAB9B, AP3B1,
VPS41, VPS35, GLA, GABARAPL2, RPTOR, NSF, HLA-DPA1, LUM, AGRN, LAMP2, GNS, AP1B1, GNB2, IDS, SPNS2, GLMP, ABCD4, SLC17A5, SDC2, EGF, SCARB1, PLD1, STX17, ENPEP, HLA-DQB2,
HEXA, ATP6V0B, ATG9B, CBLIF, PSEN1, SLC36A2, NAPB, PSAP, WDR11, ARSB, CTSS, HLA-DQB1, PNPLA7, MFSD8, PIP4P1, RDH14, MAP1LC3B, ABCA2, SLC22A17, SLC7A14, PRELP, CTSK, DRAM2, ANKFY1, OMD,
CD1D, AP1S3, GPR137B, STARD3NL, ANXA6, MCOLN1, GLB1, DNAJC5, CTSL, ARL8A, DAGLB, NEU1, CYB561A3, NAGLU, ATP6V1A, TMEM79, CD1B, SBF2, NAPG, SLC12A4, IRGM, GPC5, ULK1, MAP1LC3A, DNAJC13,
MTMR2, ATP6V1G2, ATP6V1G1, MAP1LC3C, CTSF, ITM2C, SLC44A2, RRAGC, BCAN, RNF13, VPS33B, RAB14, HYAL1, SLC29A3, RAB5C, GUSB, ECE1, AP1S2, ATP6V0A2, GC, RILP, MMD, GNA11, MTOR, VPS39,
MYO7A, ATP6V0A1, SCARB2, CTSB, FASLG, HGSNAT, AP1S1, HLA-DRB3, SLC48A1, ATP6V1B1, DLD, M6PR, GPC3, PCYOX1, LRP2, LGMN, ZFYVE26, GNAQ, DPP4, RRAGB, CD63, EVA1A, ATP6V0C, HLA-DRA, ATP13A2,
KERA, CLN3, RAB12, LITAF, LRP1, TRIM23, HLA-DPB1, WDFY3, GPR143, GALC, MARCHF8, VCAN, SDC3, GAA, LAMP1, ABCB9, SLC36A3, TMEM106B, SLC66A1, TSPAN1, WIPI1, NAPA, HLA-DOB, NCSTN, ATP6V1C2,
LAMP3, TPCN1, HPSE, TCN2, WDR41, ACR, GPC1, ELAPOR1, CTNS, CLCN6, AHNAK, GPC6, ATP6AP1, FMOD, TPCN2, PLA2G4E, SORT1, IGF2R, LMBRD1, HRG, SLC15A3, NEU4, AP3D1, TMEM9, ZNRF2,
CLCN7, CD164, TMEM175, ATP6V1F, ASAH1, ATP6V0D1, SPG11, TMEM63A
